interneuron migration
Sus scrofa, Gene Ontology annotations

The orderly movement of an interneuron from one site to another.

Identifier: GO:1904936
Synonyms: inter neuron migration; inter-neuron migration
Parent terms: is a neuron migration
Aspect: biological process
Evidence codes: IEA electronic annotation

Genes annotated directly (1):
- SOX1 (SRY-box transcription factor 1): involved in, IEA
